positive regulation of gibberellic acid mediated signaling pathway
Arabidopsis thaliana, Gene Ontology annotations

Any process that activates or increases the frequency, rate or extent of gibberellic acid mediated signaling activity.

Identifier: GO:0009939
Synonyms: positive regulation of gibberellic acid mediated signalling; up regulation of gibberellic acid mediated signaling; up-regulation of gibberellic acid mediated signaling; upregulation of gibberellic acid mediated signaling
Parent terms: is a regulation of gibberellic acid mediated signaling pathway; is a positive regulation of signal transduction
Regulates: positively regulates gibberellic acid mediated signaling pathway
Aspect: biological process
Evidence codes: IDA direct assay; IMP mutant phenotype

Genes annotated directly (6):
- SLY1 (F-box family protein): acts upstream of or within, IMP PMID:12724538
- GAI (GRAS family transcription factor family protein): involved in, IDA PMID:25035403
- AT3G19100 (Protein kinase superfamily protein): acts upstream of or within, IMP PMID:29042542
- GCR1 (G-protein-coupled receptor 1): involved in, IMP PMID:15181210
- HAI2 (highly ABA-induced PP2C protein 2): acts upstream of or within, IMP PMID:23378449
- MGP (C2H2 and C2HC zinc fingers superfamily protein): involved in, IMP PMID:24821766
